Organism: Homo sapiens
Source: ChEA3, GTEx co-expression library
Content: the 300 genes whose expression follows the factor's most closely across GTEx samples

Co-expressed genes (300):
PPM1G, RBMXL2, HSF2BP, TBL2, EID3, MAEL, CCDC87, KDM4D, C2orf42, PHF7, DNAAF8, BOLL, DRC10, DDX4, NUP210L, LINC02901, RNF32, ZPBP, YBX2, ZPBP2, HSF5, CCDC158, PABPC3, AGBL5, FAM186B,
C9orf43, AURKC, MEIOC, ODF2, LCA5L, ACRBP, SPDYA, ZFAND4, MRGBP, SPATA33, TEX30, HDGFL1, CCDC157, GTSF1, PIH1D2, TTC21A, SLC9B1, SHCBP1L, DRC5, TSGA10, DSCR8, KRABD1, PFN4, RUVBL2, FKBP6,
RPL10L, MARCHF10, C16orf95, C1orf56, CHCT1, LRWD1, EFCAB6, SPATA22, MARCHF11, HORMAD2, GLB1L, RIBC2, IHO1, LEF1-AS1, LRRIQ3, IQUB, PRPS1L1, DEUP1, CATSPERD, ACR, CCDC42, SOX30, TPD52L3, SAMD15, SLCO6A1,
WDR87, LINC01206, DNAH8, COX8C, TCAM1P, DMRTB1, TEX14, SPACA1, RNF17, MOV10L1, DDX20, CFAP184, TULP2, TKTL2, ZNF541, KRT18P55, CFAP206, TMEM225B, ACTRT3, BTG4, CALR3, IL13, SPINK2, EXD1, PAPOLB,
SPESP1, LRRC36, ADAM30, SPA17, SYCE3, TTC29, LDHC, BRDT, ADAM2, ADAM32, C1orf94, ADAD1, LINC00837, CATSPERT, MROH2B, SPATA17, ACRV1, ROPN1, SRRM2-AS1, ODAD4, BOD1L2, CCT6B, KLHL10, ROPN1L, DRC7,
SPATA31F1, FNDC11, TUBA3C, RNF113B, TSACC, TERB1, GKAP1, PPP3R2, FBXO24, PCSK4, SAYSD1, PPP1R2B, SPATA4, ADAD2, CCDC136, C11orf65, DYNLRB2, SYNGR4, KIF24, REXO5, ZMYND10, ADAM29, TCP10L, ABHD1, SPATA31G1,
GK2, NUTM1, RFPL3S, ZC2HC1C, CFAP53, LINC00567, CATSPERG, SEPTIN12, KIF9, RSPH6A, LINC01191, TESMIN, DDI1, CATSPERE, TCP11, VRK3, CCDC62, CCER1, C5orf47, COIL, USP29, MORC2-AS1, C16orf90, PDHA2, SPATA16,
DYDC1, STK31, TMPRSS12, SLC6A16, C1orf167, PRKACG, CMTM2, CCDC89, ZC3H11D, IZUMO4, ZC3H14, WDR62, PROCA1, MAJIN, REC114, AKAP3, RPL39L, KCTD19, PRSS54, TTLL10, FAM217A, PSMA8, NT5C1B, RBM46, FAM225A,
TEKT3, ADAM18, CCDC116, STAG3, DRICH1, CETN1, SMG7-AS1, LYZL2, DMRTC2, BRAP, TTLL13, CCDC83, ROPN1B, CABYR, ANKRD7, RAB11FIP5, ERICH6, FTMT, TUBB4B, MCHR2-AS1, SENP1, LINC01304, TBATA, CT62, EFCAB5,
CFAP97D1, LRRC27, CUL3, CCDC110, TBC1D21, GGA1, SPACA4, C16orf96, CPA5, GAPDHS, LYZL4, RNF148, ODAD2, TUBG1, RGSL1, SAXO1, ZNRF4, HSPA1L, POM121L2, CCDC172, AXDND1, NRAV, PHKG2, ISG20L2, OAZ3,
CATSPERZ, ERICH2, ACTL7B, INCA1, VWA3B, MYADML, CCDC27, TERB2, GGN, SUN3, FAM221B, UBL4B, SLC25A31, SPATA8, KIF2C, MEX3C, MISFA, SPMAP2, STKLD1, LINC00301, TMCO2, CSMD2-AS1, FAM170A, TEX38, SUN5,
SPACA7, CIMIP4, LINC01815, TMEM239, ACTL7A, MIR663AHG, TMEM270, RPGRIP1, DNAJC5G, GARIN1B, C20orf141, LYZL1, IFT122, CIMIP2A, SPACA3, TSBP1, SPATA31D1, PGK2, LRRC18, RGS22, BPIFA3, CCIN, LINC00658, OR2H1, GARIN5B

Transcription factor: ZNF473 (zinc finger protein 473)
